# thalamus

Organism: Homo sapiens
Source: Harmonizome dataset TISSUES Text-mining Tissue Protein Expression Evidence Scores
Set type: tissue
Association: protein-tissue associations from automated text-mining of biomedical literature
Measurement: association by text-mining

The largest subdivision of the diencephalon that consists chiefly of an ovoid mass of nuclei in each lateral wall of the third ventricle and functions in the integration of sensory information. (BRENDA Tissue and Enzyme Source Ontology, BTO_0001365)

Genes (1035):
FOS, CRH, NPY, POMC, VIM, AVP, NPS, TRH, TH, GAL, PVALB, OXT, CALB1, HCRT, SLC6A4, CHAT, AGRP, LEP, GAD2, CCK, CRHR1, CORT, SLC17A6, ACHE, OPRM1,
CARTPT, SMUG1, CHRNA4, PDYN, PORCN, BCS1L, PRNP, TAC1, NTS, NR3C1, PTH2, MC4R, SST, CALB2, PENK, SPG7, OXTR, SLC17A7, SIM1, UCN, DBH, CA4, MARCHF7, INS, GRM1,
GABBR1, LHB, HTR1A, GAD1, FOSB, MGP, GNRH1, MEA1, BDNF, ADCYAP1, GHRL, PTH2R, IL1B, RLN3, CRHR2, GRM2, GFAP, RBFOX3, RXFP3, NPFF, PNMT, NR3C2, PRLH, NGF, PNOC,
LEPR, GLS2, MGAM, GRIA4, DRD2, PYY, CNR1, ESR2, GRP, CA13, GRIN2B, ESR1, VIP, NUCB2, SLC6A2, GBX2, CALCA, MAOA, GRM5, SYP, PRL, JUN, GRM4, NMU, UCN3,
CREB1, GRIN2D, GYPE, TECTA, CFD, VGF, NOL3, TXNL4B, SDF4, GHRH, NPFFR1, CA14, ACE, GRIA1, HCRTR1, GRIN2A, DECR1, AVPR1B, BCHE, GRIN2C, NPW, HCN2, MAOB, CASP3, CGA,
MAP2, OPRL1, MC3R, DTNA, ALB, OPN4, AGTR1, SLC18A2, SLC18A3, GLB1, PAX6, APP, HCN1, NPPA, DDC, ATXN3, CCKAR, SLC1A2, KNG1, TPH1, NMUR2, SERPINA2, GCG, FOXP2, ATP6V0C,
MAPT, GAP43, SLC19A3, LHX5, HCN4, TCEA1, REN, CACNA1I, GRIK1, CSN1S1, DLX1, AVPR1A, EMX2, NPY5R, COX5A, GDF5, HSPA4, TRIM37, DNTT, RGS7, HNMT, EPHA7, PCP4, CACNA1G, SOD2,
MBP, HCN3, EPHA5, ADM, SHH, SCG2, ENO2, RICTOR, TACR3, EFNA2, APLNR, SLITRK6, ADCY2, GALP, MCHR1, NAA10, UFL1, NF1, NTF4, SLC6A1, HSD11B2, NPVF, GPHN, SLC1A3, PRLHR,
COMT, GPR151, OLIG3, UCP1, SCGB2A1, GPR153, EXT1, CCKBR, CXXC5, TACR1, HTR2C, C9orf40, CARNMT1, CIC, TRHDE, NPBWR1, CA1, PISD, GALR2, CPLX1, GJD2, NTN1, GPR63, GRM7, PSENEN,
ABAT, EFNA5, GPR101, SYN1, MAPK14, PSEN1, CACNA1H, CALM2, CALM1, MB, SPOCK2, AIF1, MAP4, DCX, CALM3, GDNF, PPY, INA, CLN3, KCNK9, NPC1, CPE, RELN, HRH3, CALY,
OGDH, GRM8, AGT, CP, PNMA2, C9orf72, LHX1, HK1, FOXP1, SPOCK1, ASCL1, GHSR, EGR3, THAP1, FABP3, NTSR1, SOX14, ZNF326, GCH1, POU3F2, SCG5, FAAH, CREM, DRD4, LHX9,
HEXA, OXR1, NTF3, IRX3, PIGN, ABHD17A, ABHD17AP1, FUS, NMB, EGR1, PER2, NOTCH3, FOXB1, HTR1F, RGS20, AQP4, SGCE, CDKL2, ZNF644, RGS4, SLC17A8, CD79A, IL6, PCMTD1, LALBA,
AR, GLP1R, HRH1, ADRA2B, ACKR5, LPP, ACE2, ARX, RORB, SP6, SLC1A6, RXFP1, CDH4, SOCS3, TNF, MECP2, KCNN3, POLR3A, CTNS, SCTR, GLUL, POLG, SURF1, NTSR2, EPHB3,
TCHH, PRKG2, ADRA1D, IRX6, NPTX2, L1CAM, NGB, LHX2, NUDT3, OTX2, KISS1R, CNTF, EPHA4, SLITRK5, NGFR, NOTCH4, NXPH1, GLS, IAH1, HELT, IGF1, MFGE8, CTBP2, TAP1, NES,
HDC, CLN5, XRCC6, LRRK2, GRIN1, SLC7A11, ZIC2, SMTN, CAMP, TSPO, PPT1, DNAH8, BACE1, RNASEH2A, KCNC2, CNTN2, SLC32A1, SPOCK3, SORCS2, GPR62, OPRK1, SNAP23, FOSL1, APOE, FTL,
PNKD, ARNT2, PTGS2, NRSN2, LYPD2, CALCB, QRFPR, PCSK1, CPLX2, ARHGEF11, ATP5PF, SERPINA6, MNX1, ADORA1, RLN2, NADK, LSAMP, KCNQ3, GUCY2C, EPHA3, NPR1, EIF2AK3, EDA, KCTD12, KCNC1,
CAMK2G, ULK2, GPX5, NKX2-2, EGR4, MTR, GPX4, ADRA2A, GRIA2, NOS3, TRPV1, ADRA2C, UTS2, PER1, UCN2, APEH, STAT3, CSPG5, CD68, CLIP1, RANBP3, GPX1, WWC2, HMOX2, STMN2,
NRG1, ADCY8, PPP1R14C, AP1M2, SCGB2A2, UNC5B, FTH1, CNOT2, NEUROG1, CA12, GALR3, TARDBP, TPP1, TMEM245, GPER1, GNRH2, PLCB4, CDH8, CSTB, SLC6A17, NOS1, PCNA, GLG1, FMR1, AP2M1,
SCGN, POLR3B, SCX, NCF4, CYP11B2, AGA, GALR1, TCF7L2, SPAG1, ASMT, P2RX6, SULT4A1, TBR1, TMUB1, CLN6, SLC20A2, AANAT, UNC5D, CDH7, GRIK4, GABRD, TSHB, CBS, GABRB3, LBR,
NLE1, RAB3A, GABRA4, KCNJ9, PPP1R12A, PRLR, IAPP, CRHBP, MYRF, LGI1, IL1A, LAP3, DLG3, NMS, CA3, GNS, HTR3A, IARS1, ADGRA1, NPSR1, HMOX1, CTSD, FBRS, ISL1, HTR2A,
SLC25A14, BAX, UCP2, MIR9-1HG, BCAM, GPR173, NTNG2, SPTA1, CDH19, DNAJC19, ADM2, FGF2, ADNP2, RESP18, SPG11, IL1RN, CACNG3, SSTR1, CAMK2A, ZACN, PLEKHB1, CHRNB2, F2, LMOD2, CALCRL,
GRIA3, OLIG2, ALPL, SIX3, RNPEP, NENF, MC2R, SLC30A3, PAM, ZIC4, GRM3, FAT1, EIF4G2, EN1, GPR82, UNC5C, ADCYAP1R1, LRP2, BCAN, PDE10A, HAP1, SPIN3, GSTA1, RUVBL1, SNORA25,
OTP, LMO1, EIF2S3, GNAT2, PROK2, NRCAM, GPR61, MICAL3, WNT8B, GALNT9, HCRTR2, SLC25A12, NHLH2, ITGA2, DUSP1, LXN, GSTA3, PCDH9, GSTA4, GSTA2, CAT, KCNQ2, RXFP4, CYP2B6, SLC6A7,
NPY2R, SLC1A1, PCDH17, RTN4R, CACNG4, ALPG, ALPP, ALDH1B1, EZR, CARD17P, MRPL49, SYT13, MAP1B, CHRM2, PAK3, NMBR, ABCC8, FEZF2, RUNDC3A, DNM2, PCDH11X, PANX1, CHGB, ADCY1, GPR27,
A1CF, PTK7, FGF5, ADRA1B, SYNC, LRP5, SORCS3, TP53, RORA, SMPD1, BCAT2, PPP3R1, HTRA1, RANBP2, RTN4, PTDSS2, HADH, BTNL2, HAND2, ZMYND19, DLGAP3, RPS19, SYNGR3, CBLN1, PRKAR2B,
NPC2, DDO, DCANP1, PDE1A, FUT4, KCNC4, MEF2A, LYZ, CTXN2, SEMA7A, DUSP6, ADARB2, NCAM1, EPN3, DLD, MAPK13, IRF6, SLC25A24, AMPH, CCT4, NEFL, SIM2, P2RX2, POU3F4, CYP2D6,
FAN1, KCNH7, RAMP2, RAMP1, FEV, TNC, TAC3, CHRM1, SLC25A11, SYNGR1, GNPNAT1, CCL2, PCSK1N, KISS1, FGF1, PCDH1, UNC5A, TUBA1A, CHST2, NHLRC1, ENPEP, NAPEPLD, STRN, PTH, SLC16A2,
STT3A, DHX9, RGS6, CDH6, NFKBIZ, ACRBP, GABRG2, GRM6, MYBPC1, ACTB, GNB5, ELMO2, HTT, ADAMTS2, EDN1, FGFR4, PPM1F, KLHL27, VEZT, PLLP, PXDN, ZC3H12D, SAG, NOVA1, SSTR2,
SEMA3D, GDF1, LRATD2, SLC6A15, GDF10, PDE2A, KCNIP4, EPHB1, MIDN, NCBP1, GCN1, PIRT, PPP2R2C, FBXO44, TFRC, FZD10, MED12, CTSL, SULF1, NCDN, YME1L1, GPR139, EPHA8, MARCKS, HSPB8,
WIF1, SSTR3, MPV17, PSAP, DGKG, PSME2, VCX, DACH2, VCX2, SYN2, GLA, VCX3B, NT5C2, GABPA, ACTN4, VCX3A, TYR, RAB8B, GNAT1, SYN3, FGF22, FGFR2, PRSS50, MSI1, DGKB,
ARF6, SOD3, ATE1, ISL2, FH, KIAA0319, NR1I2, PCSK7, FBXL20, MN1, IFIT3, SCG3, SCN7A, RGS7BP, PEBP1, ERBB4, CAND1, HCLS1, SYCN, PTCH1, IL18, CRTC3, IGHA1, TXNDC9, NR1D1,
MNT, HAND1, COL18A1, MT-ATP8, SP3, NAA15, FGD1, ID2, PTN, LACTB, PAAF1, SYT17, BSN, GNAQ, SHPK, TINF2, PCDH11Y, PRDX3, EHHADH, KCNA6, WNT2B, PGD, PAG1, HNRNPM, WT1,
UBC, GABPB1, FXYD1, CDSN, NSL1, RPS27A, GNPTAB, FXN, HBE1, PTPRU, ZNF347, SEMA3F, UBR1, AKR7A3, UBB, NRGN, LCMT2, ACAT1, ADA, VCP, CHRFAM7A, FOXD2, PGC, NR4A2, CPSF4,
GGN, EBI3, ATRN, AMY2A, RNF34, SEMA6A, AFM, PIR, ZMYND10, WNT7B, LILRA6, PLA2R1, TNR, MACF1, BCAT1, MAP1A, ZNF24, DGKA, EMG1, CNGA3, ILF3, ANOS1, BMP8B, EFNA3, MIR192,
TCF7, IRGM, ADH7, EEF1A2, HAVCR1, PTPRO, LSP1, CRB1, DLX5, ACOT13, RXFP2, KCNA1, NCOA1, RFC1, SSTR5, BHLHE22, HTR1B, PNN, DSCAM, POU4F3, SHF, UBTF, ACAN, HDLBP, MRPL58,
SIRT5, DYNLL1, CNR2, MYOG, MEGF6, GTF2B, PKD2, SIRT7, CACNA1A, DYNLRB1, TAF8, ETFA, PGM3, SIRT4, DEXI, MBNL1, FGFR1, CXCL3, PITX2, NPBWR2, PIP, SLC10A4, BRD4, PLEKHA7, WTIP,
ELL, ECRG4, PIDD1, TFCP2, WASF3, RRAGB, APBB1, BOC, GPR85, NEB, CDH11, VPS13D, NTRK2, GADD45G, GCA, RAD54B, RBP3, TLK2, CYLD, NUMB, CPB2, TRPC4, ATF1, PTGDS, ATP6AP1,
ERCC4, CSN2, ZBTB25, UTS2B, INSL3, XRCC1, ERCC2, IL1R1, LAMTOR5, OGG1, ST18, TMEM67, ATF4, FAT2, TBP, EIF2S1, GPC3, FCRL3, SLCO1B1, HLA-DPA1, MMP11, DCLK3, OPA1, IFNL3, CSN3,
STK39, FLVCR2, CHRNA3, IMPACT, CHRNA5, GSTP1, THEM5, SERPINA3, PSMB1, CASK, ZNF423, XPC, MMP10, MFRP, NAGS, TACR2, HFE, CD59, DLL1, CTNND2, SYNPO, PDXK, IFIH1, GAPDH, CYP2C9,
CCL21, ELAVL3, GREB1, SLC25A20, COL11A1, MIR22, MAEA, CFI, FGFR3, ATXN7, SNRNP40, ALOX15, POSTN, ROBO2, STAT4, PLP1, NEXN, PTGFR, OAT, MMUT, SGK1, PIK3C2A, KCNMA1, MSH2, TARBP2,
KNL1, GNAS, NAA50, PDGFC, TRDN, PCLAF, SHB, COX6B1, PDCL, ATP2B2, POU4F2, SIRT6, ACTG1, ADCY9, BLOC1S6, SPDEF, GAST, TRHR, RAMP3, LRP8, NEUROD1, GRAP2, HLA-DQA2, SELPLG, PROS1,
SRRM1, SMARCB1, ROBO1, HLA-DQA1, DHRS9, OPTN, SLK, PCDH20, TF, LDLR
